# regulation of protein localization to chromatin

Organism: Gallus gallus
Source: Gene Ontology annotations
Aspect: biological process
Evidence codes: IEA electronic annotation

Any process that modulates the frequency, rate or extent of protein localization to chromatin.

Genes annotated directly (2):
- SETD2 (SET domain containing 2): involved in, IEA
- VCPIP1 (valosin containing protein interacting protein 1): involved in, IEA

Further genes annotated to more specific terms (5):
- CDK2 (cyclin dependent kinase 2)
- CDK9 (cyclin dependent kinase 9)
- JAK2 (Janus kinase 2)
- PIAS4 (protein inhibitor of activated STAT 4)
- VRK1 (VRK serine/threonine kinase 1)

Identifier: GO:1905634
Synonyms: regulation of protein localisation to chromatin
Parent terms: is a regulation of protein localization
Regulates: regulates protein localization to chromatin
Child terms with annotated genes: negative regulation of protein localization to chromatin (4); positive regulation of protein localization to chromatin (2)
